Organism: Homo sapiens
Source: miEAA, HMDD precursor

microRNAs (109):
hsa-let-7c, hsa-mir-100, hsa-mir-103a-1, hsa-mir-106b, hsa-mir-10a, hsa-mir-10b, hsa-mir-1180, hsa-mir-1182, hsa-mir-122, hsa-mir-1233-1, hsa-mir-125a, hsa-mir-126, hsa-mir-127, hsa-mir-1281, hsa-mir-130a, hsa-mir-130b, hsa-mir-133b, hsa-mir-135b, hsa-mir-137, hsa-mir-139, hsa-mir-140, hsa-mir-141, hsa-mir-143, hsa-mir-144, hsa-mir-145,
hsa-mir-146a, hsa-mir-146b, hsa-mir-148a, hsa-mir-148b, hsa-mir-150, hsa-mir-151a, hsa-mir-152, hsa-mir-155, hsa-mir-15a, hsa-mir-15b, hsa-mir-17, hsa-mir-182, hsa-mir-183, hsa-mir-185, hsa-mir-186, hsa-mir-18a, hsa-mir-190a, hsa-mir-191, hsa-mir-192, hsa-mir-193a, hsa-mir-195, hsa-mir-199b, hsa-mir-19a, hsa-mir-200a, hsa-mir-200b,
hsa-mir-200c, hsa-mir-203a, hsa-mir-204, hsa-mir-205, hsa-mir-206, hsa-mir-20a, hsa-mir-20b, hsa-mir-21, hsa-mir-210, hsa-mir-214, hsa-mir-216a, hsa-mir-221, hsa-mir-222, hsa-mir-223, hsa-mir-224, hsa-mir-23a, hsa-mir-23b, hsa-mir-24-1, hsa-mir-26b, hsa-mir-27a, hsa-mir-27b, hsa-mir-29a, hsa-mir-29b-1, hsa-mir-29c, hsa-mir-30a,
hsa-mir-30b, hsa-mir-3171, hsa-mir-320a, hsa-mir-335, hsa-mir-34a, hsa-mir-34b, hsa-mir-373, hsa-mir-409, hsa-mir-425, hsa-mir-429, hsa-mir-4454, hsa-mir-449a, hsa-mir-449b, hsa-mir-451a, hsa-mir-490, hsa-mir-497, hsa-mir-503, hsa-mir-518e, hsa-mir-542, hsa-mir-573, hsa-mir-576, hsa-mir-601, hsa-mir-639, hsa-mir-644a, hsa-mir-649,
hsa-mir-663a, hsa-mir-708, hsa-mir-874, hsa-mir-921, hsa-mir-92b, hsa-mir-93, hsa-mir-935, hsa-mir-96, hsa-mir-99a

microRNA set: Bladder Neoplasms
